PMC6405761-41598 2019 39473 MOESM3 ESM.xlsx-U251 N5 2FC Down-Gene Name
Homo sapiens, Enrichr library Rummagene signatures

Study: PMC6405761
Set type: gene sets mined from supplementary tables of open-access papers
Resource: https://rummagene.com/

Labelled down (435):
SIPA1L2, SNAP25, KCTD4, PCOLCE2, HSPA1L, NSG1, NTN1, PLCE1, SFRP1, THSD1, VWA5B2, SIX4, RGS4, EGLN3, CCL2, NFIB, CCNA1, ATP8B1, BMP6, F2R, RGS17, PLXNA4, CDH3, KIF5C, AKR1B15,
KCTD12, POPDC3, CMTM8, IGF2BP2, GFRA1, KRT13, FGFBP3, MEIS2, CHST7, SEMA5B, F2RL2, HAS3, UNC5C, PPP1R14C, MMP24, FABP7, RTL3, CNTNAP3C, IL11, SOX21, UNC5D, MFHAS1, TLN2, PRICKLE1, NTRK2,
COL19A1, SPOCK1, SNX25, SOWAHD, HID1, CEND1, MSI1, FGF13, SHTN1, AGPS, SEMA3A, TMEM52B, STK32A, DHRS3, TUB, SPRED1, ACKR3, LAMC3, GSX2, AKR1B10, CNKSR1, HOPX, TBX1, DACT2, SFXN2,
ESPNL, LPAR1, BDNF, RIPOR2, BICDL1, DRAXIN, ZNF536, MFSD2A, CADPS, CCDC3, MEGF11, PAX7, KANK4, ADAMTS1, TMEM130, RPRM, SORBS2, PLAC8, TNFRSF19, AFF2, ADGRG2, PRRX1, RGCC, MALT1, WSCD1,
VAT1L, DGKD, SIRPG, CHRNA9, NKAIN3, YAP1, NHS, GABRB1, KCNMB4, EPB41L4B, DOCK8, CAVIN3, LBH, PRSS35, PPP2R2B, KLHDC7B, KCNH5, SIRPA, LMO4, CNN1, SLCO5A1, IRX5, SLC16A9, TGM2, SOCS2,
WNT5A, DERL3, APPL1, ZNF395, CD1D, HS3ST3A1, GFOD1, SH2D6, CACNG4, IRX1, AOAH, AUTS2, GPC4, KAZN, VSTM2L, INHBE, GATA3, GJC1, KCNH1, CYP24A1, ROS1, TEX15, HSPA12A, RFFL, NPAS3,
PGM5, GALNT17, DST, GDF5, PDIA5, DMRT1, NKX1-2, HSPA1A, TENM4, SVIL, CGB2, CERS1, NRXN3, HHIPL2, ELAVL3, ENC1, DLC1, WNT7B, CGB3, STAC, TMEM154, PDGFRA, DLL1, CSMD2, PRDM16,
LRRC4, CNTN1, LRCH2, LACTB, PDGFRL, CXCL14, NPAS2, TMTC1, FGF12, ARMC3, TERT, TMEM37, FAT3, KCNJ2, AMPH, ADRA1D, SFN, FST, NPPB, ANKRD1, XKR4, DOCK2, EFEMP1, MARCHF10, EMILIN2,
IL17D, BICC1, COL2A1, PLEKHG1, UGT1A10, CABP7, TTC6, JCAD, SAMD4A, VGLL2, CNTNAP3B, GRK3, IRX4, SLC16A6, ITIH5, AIF1L, TRIM62, COL11A1, DCLK1, FGFR2, POPDC1, SALL3, ETNK2, CGB5, MROH6,
GDF6, CPA6, IL6R, NKX2-1, SLC1A2, TMEM131L, TNIK, FOXA1, CCDC33, KCNK13, SYTL2, CABLES1, SOX3, KLHL13, DAW1, SLC16A14, GFAP, HBEGF, STXBP6, CPA4, SYTL5, RBM24, LARGE2, DMRT2, SRSF12,
WNT3, ANKRD29, SYBU, NEXN, RASL11A, EMID1, FOXC1, WWC2, SFMBT2, KCNJ18, PCSK9, CNTNAP3, HS3ST3B1, UBASH3B, EPHA5, NR1H4, LHB, DIS3L, PEG10, SULF2, DNM3, IRX3, PNMA2, GPAT3, CXCR4,
IL17RD, PHLDA1, EBF1, CXCL12, GRIN2A, DAB1, DCBLD2, CGB1, CGB7, FAM222A, EZR, RAB39B, SLC38A11, SHC4, EML5, PTPRG, TENM2, TOX3, HSBP1L1, LIFR, CCL26, HPD, SPATA31E1, BHLHE41, UGT1A7,
MOXD1, ZNF423, TRIM2, KIAA1755, UST, WTIP, PDZRN3, RGS7, LHFPL1, LAMP3, ADAM23, FGFR3, PI15, ADAMTS19, BEGAIN, VSNL1, HMGA2, AMBP, TPM1, LAMA1, ERFE, CGB8, MEST, SIRPB1, PGBD5,
COL14A1, GREM2, TSHR, ENTREP2, MATR3, PELI2, UGT1A9, TRIM9, HIVEP3, TRAF1, PDE1C, NLGN4Y, CHDH, PDPN, CELSR1, PLXNC1, HSPA1B, GRIP1, LCN2, KCNK2, TSHZ1, ABCA13, FMN2, GFPT2, ERC2,
DIO2, MKX, SLC7A2, PXDN, DAPK1, REEP1, PKIB, AR, ERRFI1, TACR1, CYP1B1, TGFBI, FILIP1L, EVI2A, PTPRJ, FHDC1, AKAP6, DNAJC15, NFIL3, TBX2, CPA2, ARSJ, NCF2, LRATD1, ILDR2,
NLGN4X, SEMA7A, ADAM11, SFRP4, DRD2, SLC1A3, PTGER2, PBX3, SLAIN1, SVEP1, DACT1, SDC2, SLC30A3, PDE5A, ROR1, COL12A1, MMP3, ANKRD55, ETS2, TMEM108, DUSP4, CD70, KHDRBS3, TGM4, PLCB1,
RGMA, HS6ST2, SKAP1, GAREM2, SH3RF2, MYLK, PAPPA2, ST8SIA2, ERI1, SLC2A8, KCNJ12, AKAP12, TMEM200A, VAV3, PIEZO2, RGS20, CEBPA, FHL2, IQGAP2, CACHD1, SPAG17, EOMES, LYPD1, ARHGAP22, PCDH17,
KRT5, PALLD, ARHGEF6, AZIN2, TXK, UGT1A8, ITGB4, LGR5, TRIM71, TNFSF18
